# ribonucleoside-diphosphate reductase activity, thioredoxin disulfide as acceptor

Organism: Dictyostelium discoideum
Source: Gene Ontology annotations
Aspect: molecular function
Evidence codes: IBA biological aspect of ancestor; IDA direct assay; IEA electronic annotation; ISS sequence or structural similarity

Catalysis of the reaction: 2'-deoxyribonucleoside diphosphate + thioredoxin disulfide + H2O = ribonucleoside diphosphate + thioredoxin. Thioredoxin disulfide is the oxidized form of thioredoxin.

Genes annotated directly (4):
- ndrJ (class II ribonucleoside reductase): enables, IEA; IBA; ISS PMID:16368684
- rnrA (ribonucleoside-diphosphate reductase): enables, IDA PMID:23372162; IEA; ISS; IBA
- rnrB-1 (ribonucleoside-diphosphate reductase): enables, IDA PMID:23372162; IEA
- rnrB-2 (ribonucleoside-diphosphate reductase): enables, IDA PMID:23372162; IEA

Identifier: GO:0004748
Parent terms: is a ribonucleoside-diphosphate reductase activity
